GO term: cysteine-S-conjugate beta-lyase activity
Species: Dictyostelium discoideum
Database: Gene Ontology annotations
Description: Catalysis of the reaction: S-substituted L-cysteine + H2O = a thiol + NH4+ + pyruvate.
Identifier: GO:0047804
Synonyms: cysteine-S-conjugate b-lyase activity
Parent terms: is a carbon-sulfur lyase activity
Aspect: molecular function
Evidence codes: IEA electronic annotation

Genes annotated directly (1):
- ccbl (cysteine-S-conjugate beta-lyase): enables, IEA
